Organism: Caenorhabditis elegans
Source: Alliance of Genome Resources disease annotations
Evidence codes: IEA electronic annotation

Associated genes (2):
- pnk-1 (Pantothenate kinase;pantothenate kinase): implicated via orthology, IEA based on CAB1 (Sce), PANK2 (Hsa), Pank2 (Mmu), fbl (Dme)
- pnk-4 (4'-phosphopantetheine phosphatase): implicated via orthology, IEA based on CAB1 (Sce)

Disease: pantothenate kinase-associated neurodegeneration
A neurodegeneration with brain iron accumulation that has material basis in autosomal recessive inheritance of mutation in the PANK2 gene on chromosome 20p13.
Identifier: DOID:3981
Synonyms: brain iron accumulation type I syndrome; Hallervorden Spatz disease; Hallervorden Spatz syndrome; Harp Syndrome; Hypoprebetalipoproteinemia, Acanthocytosis, Retinitis Pigmentosa, and Pallidal Degeneration; juvenile-onset neuroaxonal dystrophies
Parent terms: is a autosomal recessive disease; is a neurodegeneration with brain iron accumulation; is a movement disease; is a basal ganglia disease; is a Nervous System Heredodegenerative Disorders
